Set: Cerebrospinal Fluid
Species: Homo sapiens
Database: Enrichr library PhenGenI Association 2021
Set type: genes mapped to variants associated with a trait
Resource: https://www.ncbi.nlm.nih.gov/gap/phegeni

Genes (186):
AGMO, AGT, AKT2, ALKAL2, ANKRD50, APOE, ARF4P5, ARSB, ASAH2, ATP6V1H, BDKRB2, BEND3P2, BMP7, BPI, BRAF, BST1, C14orf132, C19orf33, C7, CATSPER1, CCDC148, CCL15, CCL15-CCL14, CCT4P1, CD33,
CDH11, CDH9, CFHR5, CHI3L1, CHIT1, CNTN2, CNTNAP4, COL22A1, CRIPT, CST1, CST2P1, CST4, DDX49, DMRTB1, DNAAF5, DPP7, DTWD2, ECM1, EDIL3, EEF1A1P37, EEF1B2P2, ELOVL5, ERAP1, ESD, EXOC1,
FAT4, FCER2, FCGR2A, FRA10AC1, FTMT, FXNP1, GLIS1, GLIS3, GPNMB, GPR141, GPSM3, GRID1-AS1, GTF3AP5, HECW1, HLA-S, HLX, HMGB1P20, HMGN1P22, HORMAD2-AS1, HRG, HSD17B3, HTR2A, IL17RD, IL18R1, IL27RA,
IL34, IL6R, IRX2, IRX4-DT, KCNK9, KIF1B, KIF9-AS1, KRT18P18, KRT18P54, LEPR, LHX5, LINC00290, LINC00348, LINC00475, LINC00494, LINC00645, LINC00923, LINC01234, LINC02817, LINC02888, LOC101927630, LOC101928782, LOC101929594, LOC102724305, LOC253573,
LOC284241, LRRC2, LRRC2-AS1, MANSC1, MAPK6P1, MAPK6P2, MAPRE2, MICA, MICB, MIR548AG1, MIR6130, MTBP, MTCL1P1, MTHFS, MTMR3, NAAA, NECTIN1, NFATC1, NLN, NMU, NPM2, NR5A2, NRG1, NRXN3, OLFM4,
OSTN, PABPC1P2, PAFAH1B2, PCDH8, PDGFRB, PLA2G7, PMFBP1, POSTN, PPIAP9, PPP1R37, PTCHD3, PTMAP6, PTPRD, RETN, RNA5SP173, RNA5SP486, RNA5SP87, RNF111, RPL13AP14, RPL21P55, RPL23AP16, RPL26P14, RPS12P25, RPS15AP34, RPS27AP4,
RPS27P19, RPS3AP5, RPSAP48, RSL24D1P10, RSPO2, SAA2, SEMA3E, SERPINB1, SERPINE2, SIGLEC5, SIGLEC9, SMPDL3A, SNAR-I, SOCS5, SPATA13, SPATA8, SRIP1, ST13P20, ST13P5, SUN1, TAF9P3, TARS2, TARS2P1, TDRD15, TRIAP1P1,
TRIM29, TTC28, TUBA8, WDR11-DT, WFIKKN2, YEATS4, YIF1B, ZBED5-AS1, ZDHHC22, ZNF536, ZNF556
